D-lactate dehydrogenase (cytochrome) activity
Homo sapiens, Gene Ontology annotations

Catalysis of the reaction: (R)-lactate + 2 [Fe(III)cytochrome c] = 2 [Fe(II)cytochrome c] + 2 H+ + pyruvate.

Identifier: GO:0004458
Synonyms: (R)-lactate:ferricytochrome-c 2-oxidoreductase activity
Parent terms: is a oxidoreductase activity, acting on the CH-OH group of donors, cytochrome as acceptor; is a D-lactate dehydrogenase activity
Aspect: molecular function
Evidence codes: IBA biological aspect of ancestor

Genes annotated directly (1):
- LDHD (lactate dehydrogenase D): enables, IBA
